# deoxyribonucleoside triphosphate catabolic process

Organism: Danio rerio
Source: Gene Ontology annotations
Aspect: biological process
Evidence codes: IEA electronic annotation

The chemical reactions and pathways resulting in the breakdown of a deoxyribonucleoside triphosphate, a compound consisting of a nucleobase linked to a deoxyribose sugar esterified with triphosphate on the sugar.

Genes annotated directly (1):
- itpa (inosine triphosphatase (nucleoside triphosphate pyrophosphatase)): involved in, IEA

Further genes annotated to more specific terms (4):
- nudt15 (nudix (nucleoside diphosphate linked moiety X)-type motif 15)
- si:ch73-236c18.8 (si:ch73-236c18.8)
- samhd1a (SAM domain and HD domain 1a)
- si:ch73-236c18.9 (si:ch73-236c18.9)

Identifier: GO:0009204
Synonyms: deoxyribonucleoside triphosphate breakdown; deoxyribonucleoside triphosphate catabolism; deoxyribonucleoside triphosphate degradation
Parent terms: is a nucleotide catabolic process; is a deoxyribonucleoside triphosphate metabolic process; is a deoxyribose phosphate catabolic process
Child terms with annotated genes: dGTP catabolic process (4); dATP catabolic process (1)
